microRNA set: oxidoreductase activity acting on a sulfur group of donors disulfide as acceptor
Species: Homo sapiens
Database: miEAA, miRPathDB GO Molecular function mature

microRNAs (3):
hsa-miR-1268a hsa-miR-1268b hsa-miR-296-3p
